HMG2 (Saccharomyces cerevisiae): relations recorded in curated interaction databases

HMG2 interacts with ADH1 (IntAct) [PMID 16429126]; AFG3 (IntAct) [PMID 16429126]; HMG1 (IntAct/BioGRID) [PMID 16429126, 18467557]; NAB2 (BioGRID) [PMID 19840948]; NSG1 (IntAct/BioGRID) [PMID 16270032, 18467557, 23306196]; OLA1 (IntAct) [PMID 16429126]; PAB1 (IntAct) [PMID 16429126]; RPL10 (IntAct) [PMID 16429126]; RPL27A (IntAct) [PMID 16429126]; RPL30 (BioGRID) [PMID 28077573]; RPL32 (BioGRID) [PMID 28077573]; RPL36A (BioGRID) [PMID 28077573]; RPL5 (IntAct) [PMID 16429126]; RPS5 (IntAct) [PMID 16429126]; RTN1 (BioGRID) [PMID 28077573]; SSA2 (IntAct) [PMID 16429126]; UFD1 (IntAct/BioGRID) [PMID 16179952, 28077573].